# Orf virus ORF011 putative EEV envelope phospholipase

Organism: Homo sapiens
Source: Enrichr library Virus-Host PPI P-HIPSTer 2020
Set type: human proteins that interact, or are predicted to interact, with a virus or viral protein
Resource: http://phipster.org/

Genes (18):
ARHGEF4, BRCA1, FN1, GRB2, NDUFA9, PAICS, SACK1F, SFN, SRC, STAT1, STAT3, VCAM1, YWHAB, YWHAE, YWHAG, YWHAH, YWHAQ, YWHAZ
